microRNA set: negative regulation of sprouting angiogenesis
Species: Homo sapiens
Database: miEAA, miRPathDB GO Biological process mature

microRNAs (14):
hsa-miR-1277-3p, hsa-miR-130a-3p, hsa-miR-146a-5p, hsa-miR-155-5p, hsa-miR-200c-3p, hsa-miR-296-5p, hsa-miR-30b-5p, hsa-miR-31-3p, hsa-miR-31-5p, hsa-miR-3150a-3p, hsa-miR-3175, hsa-miR-6763-5p, hsa-miR-6825-5p, hsa-miR-92a-2-5p
